# intracellular transport

Organism: Mus musculus
Source: Gene Ontology annotations
Aspect: biological process
Further genes annotated only to more specific terms: 1242
Evidence codes: IDA direct assay; IMP mutant phenotype

The directed movement of substances within a cell.

Genes annotated directly (4):
- Spire2 (spire type actin nucleation factor 2): involved in, IMP PMID:21983562
- Dst (dystonin): involved in, IDA PMID:14576348
- Spire1 (spire type actin nucleation factor 1): involved in, IMP PMID:21983562
- Fmn2 (formin 2): involved in, IMP PMID:21983562

Identifier: GO:0046907
Parent terms: is a transport; is a cellular localization; is a establishment of localization in cell
Child terms with annotated genes: mitochondrial transport (81); intracellular protein transport (533); endoplasmic reticulum to Golgi vesicle-mediated transport (118); vacuolar transport (179); nuclear migration (35); synaptic vesicle budding from endosome (4); endosomal transport (281); cytosolic transport (132); cytoskeleton-dependent intracellular transport (235); intracellular lipid transport (46); synaptic vesicle recycling via endosome (11); endosome to pigment granule transport (11); peroxisomal transport (23); cytosol to endoplasmic reticulum transport (5); nuclear transport (254); Golgi to secretory granule transport (2); COPII-coated vesicle cargo loading (19); receptor-mediated endocytosis involved in cholesterol transport (3); clathrin-dependent synaptic vesicle endocytosis (2); calcium ion import into sarcoplasmic reticulum (3)
